Organism: Homo sapiens
Source: miEAA, miRPathDB Reactome mature

microRNAs (36):
- hsa-let-7e-5p
- hsa-miR-1-3p
- hsa-miR-100-5p
- hsa-miR-1276
- hsa-miR-1287-5p
- hsa-miR-146a-3p
- hsa-miR-15a-5p
- hsa-miR-186-5p
- hsa-miR-192-5p
- hsa-miR-193b-3p
- hsa-miR-215-5p
- hsa-miR-24-3p
- hsa-miR-31-5p
- hsa-miR-324-5p
- hsa-miR-34a-5p
- hsa-miR-3940-5p
- hsa-miR-4304
- hsa-miR-4507
- hsa-miR-4649-5p
- hsa-miR-4766-5p
- hsa-miR-503-3p
- hsa-miR-5693
- hsa-miR-615-3p
- hsa-miR-624-5p
- hsa-miR-651-3p
- hsa-miR-653-5p
- hsa-miR-6729-5p
- hsa-miR-6756-5p
- hsa-miR-6766-5p
- hsa-miR-6802-5p
- hsa-miR-6822-3p
- hsa-miR-6839-3p
- hsa-miR-760
- hsa-miR-8057
- hsa-miR-8078
- hsa-miR-92a-3p

microRNA set: G2/M Checkpoints
